Organism: Mus musculus
Source: Gene Ontology annotations
Aspect: biological process
Evidence codes: IMP mutant phenotype

Genes annotated directly (2):
- Sox9 (SRY (sex determining region Y)-box 9): acts upstream of or within, IMP PMID:11431689; IMP PMID:16207837
- Map3k4 (mitogen-activated protein kinase kinase kinase 4): acts upstream of or within, IMP PMID:6855886

GO term: male germ-line sex determination
The determination of sex and sexual phenotype in a male organism's germ line.
Identifier: GO:0019100
Parent terms: is a primary sex determination, germ-line; is a germ-line sex determination; is a male sex determination
